Organism: Mus musculus
Source: miEAA, miRTarBase mature

microRNAs (1):
mmu-miR-155-5p

microRNA set: Csnk1g2
